Organism: Bos taurus
Source: Gene Ontology annotations
Aspect: molecular function
Evidence codes: IBA biological aspect of ancestor; IEA electronic annotation; ISS sequence or structural similarity

Genes annotated directly (2):
- DGUOK: enables, IEA
- DCK: enables, IEA; ISS; IBA

GO term: deoxyadenosine kinase activity
Catalysis of the reaction: 2'-deoxyadenosine + ATP = ADP + dAMP + 2 H+.
Identifier: GO:0004136
Parent terms: is a deoxynucleoside kinase activity
